Organism: Rattus norvegicus
Source: Alliance of Genome Resources disease annotations
Evidence codes: IEA electronic annotation

Associated genes (4):
- Fancl (FA complementation group L): implicated via orthology, IEA based on Fancl (Mmu)
- Fshr (follicle stimulating hormone receptor): implicated via orthology, IEA based on FSHR (Hsa)
- Hrob (homologous recombination factor with OB-fold): implicated via orthology, IEA based on HROB (Hsa)
- Nup107 (nucleoporin 107): implicated via orthology, IEA based on Nup107 (Dme)

Further genes annotated to more specific terms (11):
Sry3A Sohlh1 Psmc3ip Sox9 Bmp15 Mrps22 Zswim7 Esr2 Spidr Sry Mcm9

Disease: 46 XX gonadal dysgenesis
A gonadal dysgenesis that is characterized by the lack of functional ovaries to induce puberty in an otherwise 46,XX female.
Identifier: DOID:14450
Synonyms: Gonadal Dysgenesis, XX Type; Ovarian Dysgenesis; Pure Gonadal Dysgenesis, 46,XX; XXGD; XX Gonadal Dysgenesis
Parent terms: is a gonadal dysgenesis; is a 46, XX Disorders of Sex Development; is a Primary Ovarian Failure
Child terms with annotated genes: ovarian dysgenesis 9 (1); ovarian dysgenesis 10 (1); ovarian dysgenesis 1 (1); ovarian dysgenesis 2 (1); ovarian dysgenesis 3 (1); ovarian dysgenesis 4 (1); ovarian dysgenesis 5 (1); ovarian dysgenesis 6 (1); ovarian dysgenesis 7 (1); ovarian dysgenesis 8 (1); 46,XX sex reversal 1 (2); 46,XX sex reversal 2 (1)
